Organism: Macaca mulatta
Source: Gene Ontology annotations
Aspect: biological process
Evidence codes: IEA electronic annotation

Genes annotated directly (1):
- PPFIA2 (PTPRF interacting protein alpha 2): involved in, IEA

Further genes annotated to more specific terms (3):
- KIF1A (kinesin family member 1A)
- KIF1B (kinesin family member 1B)
- KIF1C (kinesin family member 1C)

GO term: dense core granule cytoskeletal transport
The directed movement of dense core granules along cytoskeletal fibers, such as microtubules or actin filaments.
Identifier: GO:0099519
Synonyms: dense core vesicle cytoskeletal trafficking
Parent terms: is a vesicle cytoskeletal trafficking; is a dense core granule transport
Child terms with annotated genes: retrograde neuronal dense core vesicle transport (3)
